Organism: Candida albicans SC5314
Source: Candida Genome Database phenotype annotations

Genes whose perturbation gives this phenotype (2):
- OFR1 (Ofr1p): null, homozygous diploid, classical genetics PMID:27118591
- CPH1 (homeodomain family transcription factor): overexpression, heterozygous diploid, classical genetics PMID:12453219

Phenotype: mating efficiency: increased
The proportion of cells within a population that are able to mate.
